# L-threonine catabolic process

Organism: Aspergillus nidulans FGSC A4
Source: Gene Ontology annotations
Aspect: biological process
Evidence codes: IBA biological aspect of ancestor; IEP expression pattern; IMP mutant phenotype

The chemical reactions and pathways resulting in the breakdown of L-threonine.

Genes annotated directly (3):
- alcA: acts upstream of or within, IEP PMID:11988072; IMP PMID:6132393
- alcR: acts upstream of or within, IEP PMID:11988072; IMP PMID:6132393
- aldA: acts upstream of or within, IEP PMID:11988072; IMP PMID:11102439

Genes annotated directly: involved in, IBA (4):
- ANIA_07564 (threonine aldolase GLY1)
- ANIA_05426 (threonine aldolase family protein)
- ANIA_04217 (putative L-serine dehydratase)
- ANIA_03866 (putative L-serine dehydratase)

Identifier: GO:0006567
Synonyms: threonine breakdown; threonine catabolism; threonine degradation
Parent terms: is a L-threonine metabolic process; is a amino acid catabolic process; is a proteinogenic amino acid catabolic process
